RNA polymerase I core binding
Sus scrofa, Gene Ontology annotations

Binding to a RNA polymerase I core enzyme, a multisubunit eukaryotic nuclear RNA polymerase typically composed of seventeen subunits.

Identifier: GO:0001042
Parent terms: is a RNA polymerase core enzyme binding
Aspect: molecular function
Evidence codes: IEA electronic annotation

Genes annotated directly (1):
- ERBB2 (erb-b2 receptor tyrosine kinase 2): enables, IEA
